Organism: Candida tropicalis MYA-3404
Source: Gene Ontology annotations
Aspect: biological process
Evidence codes: IEA electronic annotation

Genes annotated directly (1):
- RFX1 (Rfx1p): acts upstream of or within, IEA

Further genes annotated to more specific terms (8):
CHK1, CRK1, TPS2, PGA13, CHS7, GAL10, SFL2, TPK1

GO term: negative regulation of cell adhesion
Any process that stops, prevents, or reduces the frequency, rate or extent of cell adhesion.
Identifier: GO:0007162
Synonyms: down regulation of cell adhesion; down-regulation of cell adhesion; downregulation of cell adhesion
Parent terms: is a regulation of cell adhesion; is a negative regulation of cellular process
Regulates: negatively regulates cell adhesion
Child terms with annotated genes: negative regulation of cell-substrate adhesion (1); negative regulation of cell-cell adhesion (7)
